# SMAD2 (SMAD family member 2)

Organism: Homo sapiens
Source: UniBind robust binding sites
Method: ChIP-seq peaks with a well-placed motif match, within 1000 bases of a transcription start site; from most of the collection's experiments

Genes with a site, most supported first (905):
PEX10, PLEKHG5, RNU6-304P, PLEKHM2, HNRNPR, TRNP1, SLC9A1, XKR8, AL512288.1, EPB41, ENSG00000279179, CSMD2, C1orf94, AGO3, AL139286.2, KLF17, ERI3-IT1, RNU5D-1, PLK3, UROD, HECTD3, TOE1, MUTYH, RNA5SP48, NFIA,
L1TD1, DNAJC6, ENSG00000290094, SLC35D1, RNU6-1031P, SYDE2, AC092807.3, MTF2, GCLM, KCNA3, SLC16A1, ENSG00000226419, MAGI3, RNU1-75P, RNVU1-6, ENSG00000233396, AC239799.2, PRKAB2, ENSG00000180867, AC242426.2, CA14, AC242988.1, S100A2, GATAD2B, LOC101928059,
DENND4B, ENSG00000289935, RAB25, VANGL2, UAP1, ENSG00000259788, RGS5, PBX1-AS1, RXRG, DNM3, Z97198.1, LINC02803, TOR3A, ENSG00000228918, LINC01686, IVNS1ABP, ENSG00000273004, GS1-204I12.4, PTGS2, ENSG00000273129, RGS2-AS1, KDM5B, LOC105371689, PPP1R15B, ENSG00000288934,
RASSF5, AL606753.2, SERTAD4, ATF3, FLVCR1, FLVCR1-DT, DEGS1, LEFTY1, LEFTY2, H3-3A, ENSG00000272562, MIXL1, GUK1, LINC02815, SIPA1L2, ZNF672, AL513303.1, PFKFB3, PFKFB3-AS1, ENSG00000230121, ITIH5, FAM107B, NMT2, FAM171A1, RSU1,
LOC105376435, TRDMT1, ENSG00000289350, ACBD5, AL160291.1, BAMBI, AL359546.1, MSMB, PCDH15, IPMK, ARID5B, JMJD1C, JMJD1C-AS1, SIRT1, TET1, NODAL, DDIT4, DDIT4-AS1, VDAC2, NRG3, AL844892.2, BMPR1A, AC067750.1, IFIT3, PAWRP1,
FGF8, ENSG00000166272, RPS15AP29, MXI1, ABLIM1, LOC101927692, PLEKHA1, DMBT1L1, IKZF5, ACADSB, OAT, TUBGCP2, OR51M1, CAVIN3, USP47, PSMA1, ENSG00000256206, LGR4, METTL15, MTCH2, RCOR2, PRDX5, NPAS4, PC, POLD4,
AP003419.2, LRRC51, ENSG00000256007, ENSG00000227615, SPCS2, XRRA1, ENSG00000291249, AP003119.1, PAK1, AP003680.1, RSF1, AAMDC, DLG2, ENSG00000288789, AMOTL1, ENSG00000270578, ENSG00000255039, ARHGAP20, SIK2, AP003174.2, BUD13, BUD13-DT, LNC-RHL1, AP004609.1, AP001007.3,
ENSG00000256902, VAMP1, RBP5, CLSTN3, AC018653.3, ACSM4, Metazoa_SRP, LRP6, LINC01559, LINC02955, AC022509.3, Y_RNA, YAF2, PPHLN1, SLC11A2, AC079310.1, NXPH4, RNU6-279P, AC080011.1, RASSF3, RASSF3-AS1, LINC02454, LINC02408, KCNMB4, LGR5,
ZDHHC17, PAWR, ACSS3, ENSG00000242850, AC010201.1, SOCS2, SOCS2-AS1, ENSG00000257847, TMCC3, NDUFA12, PAFAH1B2P2, RNA5SP373, TBX3, AC125603.3, AC125603.1, AC084018.2, CCDC92, AC068790.6, ZNF664, ENSG00000274874, NCOR2, ENSG00000265061, EP400, SKA3, MRPL57,
PAN3, ENSG00000261485, RNU6-53P, USPL1, HMGB1, SERTM1, ENSG00000215483, ENSG00000230710, LRCH1, RCBTB2, AL157813.1, ENSG00000289900, CCT5P2, LINC00410, GPR183, AL137139.2, TMTC4, ENSG00000289594, MYO16, ANKRD10, AL442128.2, PCID2, CUL4A, ENSG00000279656, PCK2,
ENSG00000151327, SFTA3, ENSG00000241984, ENSG00000214900, GNG2, STYX, KTN1, KTN1-AS1, ENSG00000258592, PPM1A, MNAT1, HSPA2-AS1, PLEKHG3, RPL24P3, PNMA1, DLST, EIF2B2, FLVCR2, ESRRB, AC007686.2, AC007686.5, CALM1, MEG3, EXD1, CHP1,
SLC12A1, MYEF2, CTXN2, DUT, DUT-AS1, DTWD1, FAM227B, ICE2, RORA-AS1, TPM1, USP3, ZNF609, ENSG00000259347, THSD4, CT62, ADPGK, ADPGK-AS1, STRA6, LINGO1, MEX3B, MESP1, LOC105370969, AC091544.7, CHD2, MIR3175,
ENSG00000258754, TNFRSF12A, CLDN6, ENSG00000279554, FBRS, CTF1, AC135048.2, DNAJA2, DNAJA2-DT, RN7SKP142, ENSG00000245694, MMP2, SLC6A2, GNAO1-DT, ESRP2, ZNF821, LOC101928392, MBTPS1, ENSG00000260018, MIR132, LOC124903903, KCTD11, TP53, LINC00670, TEKT3,
AC104024.3, RAI1, MFAP4, ALDH3A2, ULK2, AC015726.2, USP22, LINC03146, SEZ6, AC005562.1, ENSG00000248121, ENSG00000290395, ENSG00000279602, KIF18B, ENSG00000267334, ENSG00000233483, ENSG00000267278, HOXB-AS3, AC091179.1, TOB1, TOB1-AS1, MAP3K3, LIMD2, ENSG00000279369, STRADA,
AXIN2, ENSG00000237854, LOC124904048, ENSG00000291214, MAP2K6, ENSG00000227036, SLC16A5, CASKIN2, TSEN54, MRPL38, SRP68, RNF213, CCDC57, ENSG00000177337, ENSG00000262001, ZBTB14, MTCL1, RNA5SP449, AP006219.3, GNAL, AP005264.1, PSMG2, SPIRE1, AP005131.2, ENSG00000265758,
AC011731.1, ZNF521, SS18, CDH2, ELP2, SLC39A6, ENSG00000288917, MIR4527HG, ME2, TCF4, LOC105372126, PMAIP1, RELCH, PIGN, PLPP2, FSTL3, NDUFS7, GADD45B, AC092068.2, UBXN6, AC011498.1, MYDGF, TRIP10, PDE4A, SLC44A2,
AC018761.3, DAND5, ENSG00000141858, DNAJB1, PDE4C, ENSG00000268620, ZNF730, AC074135.1, AC011518.1, AC092295.1, ZNF260, GEMIN7, PPP1R13L, POLR1G, SAXO3, MED25, PPP6R1, IL11, ZSCAN22, LOC105372480, ZBTB45, AC144450.1, KLF11, KCNF1, AC130710.1,
MATN3, NCOA1, FOSL2, ENSG00000223951, PRKD3, PRKD3-DT, ATL2, HNRNPLL, RNU6-137P, LOC107985876, AC010883.3, PRKCE, PPP1R21, ENSG00000272663, MTIF2, BCL11A, SANBR, ENSG00000226756, SLC1A4, LINC01829, PCBP1-AS1, TGFA, ADD2, LINC01143, VAX2,
ENSG00000277764, ENSG00000289615, RTKN, ENSG00000228209, CD8A, CNOT11, LINC01102, ENSG00000233639, GCC2, LIMS1, GCC2-AS1, SEPTIN10, SOWAHC, ZC3H6, RNU4ATAC, ENSG00000265451, ENSG00000270798, AC068282.2, SMIM39, NCKAP5-AS2, AC009951.5, AC012501.2, GPD2, RBMS1, PSMD14,
PSMD14-DT, AC007405.2, SP3, HOXD8, AGPS, NFE2L2, AGPS-DT, AC068196.1, NCKAP1, AC093639.2, MOB4, HSPD1, BMPR2, AC064836.3, ENSG00000289490, AC007879.2, ENSG00000233143, DNAJB2, LOC105373888, AC093843.1, ACSL3, AP1S3, WDFY1, ENSG00000286239, IRS1,
AC010735.2, ITM2C, EFHD1, COPS8, COPS8-DT, HES6, SOX12, ZNF343, SMOX, PRND, SCP2D1, GZF1, ID1, ENSG00000289875, TTLL9, GGT7, AL035420.1, AL035420.3, EPB41L1, SNHG17, PPP1R16B, IFT52, Z98752.4, SERINC3, TP53TG5,
WFDC8, EYA2, PTGIS, BMP7, LOC112268270, PMEPA1, NKILA, AL117379.1, PPDPF, STMN3, NRIP1, USP25, MRPL39, TIAM1, SOD1, ENSG00000234509, SYNJ1, PAXBP1-AS1, RIPK4, ENSG00000289513, KRTAP12-5P, MIR6815, ENSG00000288885, TOP3B, GAS2L1,
PATZ1, RFPL2, LARGE1, AL022315.1, TRIOBP, H1-0, POLDIP3, Z93241.1, RNU12, MIR1249, ENSG00000226954, MAPK8IP2, CNTN4, ENSG00000288831, BHLHE40, ARL8B, SYN2, TIMP4, TBC1D5, LOC105376975, AC116035.1, GORASP1, TTC21A, CTNNB1, ABHD5,
LARS2, LRRC2, CRIPTO, SETD2, ENSG00000227398, KIF9, KLHL18, RPL17P16, GNAI2, MANF, ENSG00000288988, GRM2, PHF7, BAP1, IL17RD, GBE1, ABCF2P1, ENSG00000244653, ENSG00000184220, FILIP1L, NFKBIZ, PHLDB2, AC117509.1, PARLP1, ENSG00000239523,
SLC12A8, ZNF148, ENSG00000289324, GATA2, ENSG00000251614, FAIM, ZBTB38, ENSG00000279320, ZIC1, HLTF, HLTF-AS1, LOC101928105, ENSG00000239941, TIPARP, LINC00886, ENSG00000240875, ENSG00000206120, MECOM, SKIL, FXR1, KLHL6-AS1, EIF4G1, TMEM44, ENSG00000229334, RNF168,
BDH1, FYTTD1, RUBCN, ENSG00000258507, FBXL5, LCORL, BEND4, CHIC2, ENSG00000287534, KIT, SPINK2, AC019133.1, RUFY3, AC009570.1, NPFFR2, RASGEF1B, ENOPH1, HNRNPDL, AFF1, ENSG00000250103, ENSG00000289096, PITX2, ENSG00000249519, SNHG8, SNORA24,
USP53, ENSG00000178636, ANKRD50, LARP1B, AC078850.2, ENSG00000289243, JADE1, AC108052.1, NOCT, GAB1, TRIM2, SAP30, SAP30-DT, AGA-DT, AC019193.3, WWC2, WWC2-AS2, AC084871.1, CFAP90, ENSG00000286970, MARCHF11, AC026785.3, CPLANE1, CPLANE1-AS1, PRKAA1,
ENSG00000288911, RIMOC1, ANXA2R, TNPO1, LINC01331, HEXB, ENC1, IQGAP2, AC099509.2, SLCO4C1, REEP5, FEM1C, ALDH7A1, FBN2, CCNI2, AFF4, AFF4-DT, VDAC1, AC008608.2, CDKL3, UBE2B, ENSG00000273345, XTBD1, SIL1, PURA,
LOC124900193, PCDHAC1, SPRY4, LINC01844, FGF1, AC005592.1, ENSG00000285605, MIR145, ADAM19, ENSG00000247699, LINC01484, ENSG00000270839, CLK4, ZNF354A, ENSG00000290043, EXOC2, ENSG00000271727, ENSG00000289842, AL355336.1, EDN1, ENSG00000285639, ENSG00000234261, FAM8A1, ENSG00000286885, LNC-LBCS,
RIPOR2, LOC105374981, SCGN, ENSG00000290217, ENSG00000280107, PGBD1, TCP11, SRF, EXOSC8P1, MYMX, ENSG00000164393, ENSG00000288014, DST, ENSG00000231441, RAB23, MANEA, MANEA-DT, ASCC3, ENSG00000260000, AL590608.1, OSTM1-AS1, RWDD1, ENSG00000289304, ENSG00000169075, TRDN,
HEY2, TBPL1, LOC128092253, MAP7, MAP7-AS1, LOC102723690, HIVEP2, ENSG00000232618, PHACTR2, GRM1, SAMD5, ENSG00000227660, ULBP3, MTHFD1L, ENSG00000291286, THBS2, ENSG00000188365, AC093620.1, EIF2AK1, USP42, TMEM106B, SNX13, ENSG00000279048, IGF2BP3, CBX3,
HNRNPA2B1, HOXA2, HERPUD2, HERPUD2-AS1, AC083864.1, ENSG00000290065, PPIA, H2AZ2, AC211433.2, GTF2I, PHTF2, TMEM60, CACNA2D1, SEMA3E, ELAPOR2, LINC02932, AKAP9, MCM7, AP4M1, ACHE, MIR4285, CDHR3, TSPAN12, LRRC4, GARIN1B,
LOC101928782, KDM7A, KDM7A-DT, SMARCD3, CNPY1, AC008060.2, RNF32, RNF32-DT, LOC124902045, ANGPT2, ERI1, LOC100420053, GATA4, VPS37A, CNOT7, PSD3, NKX2-6, AC012574.1, DPYSL2, SARAF, AC044849.1, DCTN6, DCTN6-DT, RBPMS, LINC01605,
AC104393.1, TCEA1, MIR124-2, MIR124-2HG, SLCO5A1, SLCO5A1-AS1, STAU2-AS1, STAU2, LINC01607, LOC101927040, LOC124901966, ZNF704, LOC105375924, MIR4661, RUNX1T1, RPL34P18, NDUFAF6, TP53INP1, UBR5, KLF10, LOC101927245, SLC25A32, DCAF13, LRP12, OXR1,
ANGPT1, PKHD1L1, EBAG9, EBAG9UORF, LOC124902005, POU5F1B, ENSG00000253438, MYC, CASC11, PVT1, ZNF34, SMARCA2, RCL1, LINC01235, ENSG00000288556, CER1, TTC39B, MYORG, PIGO, PIGO-AS1, CEMIP2, ENSG00000288903, GADD45G, ENSG00000285907, ROR2,
CORO2A, LOC124902232, NIPSNAP3B, SLC44A1, FSD1L, LPAR1, MIR4478, LHX6, RBM18, MRRF, RABGAP1, ENSG00000286718, MIR181A2HG, ENSG00000279137, CERCAM, LINC01503, TTF1, UAP1L1, RNF224, MIR4770, CLTRN, ENSG00000289122, JPX, ENSG00000274430, ENSG00000276784,
PABPC5, PABPC5-AS1, TENM1, ENSG00000232599, GPC4
